Organism: Homo sapiens
Source: Probes & Drugs

Targets (4):
- PPARA (peroxisome proliferator activated receptor alpha): biochemical pActivity 6.96; cellular pActivity 7.25
- PPARG (peroxisome proliferator activated receptor gamma): biochemical pActivity 6.59; cellular pActivity 7.13
- SCN5A (sodium voltage-gated channel alpha subunit 5): biochemical pActivity 8.66
- SCN9A (sodium voltage-gated channel alpha subunit 9): biochemical pActivity 8.74

Compound: PD189110
